Set: 18307535-Table4
Species: Homo sapiens
Database: Harmonizome dataset GeneSigDB Published Gene Signatures
Study: PMID:18307535
Link: http://genesigdb.org/genesigdb/signaturedetail.jsp?signatureId=18307535-Table4
Set type: PubMedID
Association: gene-PubMedID associations by PubMedID of publication reporting gene signature
Measurement: association by data aggregation

Genes (27):
- ANKHD1 (ankyrin repeat and KH domain containing 1)
- ATP1B1 (ATPase Na+/K+ transporting subunit beta 1)
- ATP5F1C (ATP synthase F1 subunit gamma)
- BCL6 (BCL6 transcription repressor)
- C11orf71 (chromosome 11 open reading frame 71)
- CHKB (choline kinase beta)
- CHSY1 (chondroitin sulfate synthase 1)
- CRIP1 (cysteine rich protein 1)
- DIAPH3 (diaphanous related formin 3)
- ECH1 (enoyl-CoA hydratase 1)
- GABPB2 (GA binding protein transcription factor subunit beta 2)
- IL19 (interleukin 19)
- ISL1 (ISL LIM homeobox 1)
- KLF13 (KLF transcription factor 13)
- NAPG (NSF attachment protein gamma)
- OCEL1 (occludin/ELL domain containing 1)
- PANK3 (pantothenate kinase 3)
- PRELP (proline and arginine rich end leucine rich repeat protein)
- RGP1 (RGP1 partner of RAB6A GEF complex)
- RNF125 (ring finger protein 125)
- SREBF1 (sterol regulatory element binding transcription factor 1)
- ST6GAL2 (ST6 beta-galactoside alpha-2,6-sialyltransferase 2)
- TCF25 (TCF25 ribosome quality control complex subunit)
- TMED5 (transmembrane p24 trafficking protein 5)
- TMEM101 (transmembrane protein 101)
- USP22 (ubiquitin specific peptidase 22)
- ZNF581 (zinc finger protein 581)
